Organism: Mus musculus
Source: Alliance of Genome Resources curated wild-type expression
Aspect: anatomical structure

Genes expressed here (2):
- Cdh5 (cadherin 5): (TS28, immunohistochemistry) PMID:28779009
- Dach1 (dachshund family transcription factor 1): (TS28, immunohistochemistry) PMID:28779009

Structure: retinal artery
Identifier: EMAPA:37113
Parent terms: is a artery
